Organism: Homo sapiens
Source: ChEA3 tissue library, circulatory
Content: genes co-expressed with the factor in samples of this tissue

Co-expressed genes (300):
TAOK2, SIPA1, ATXN7L3, PLEKHG5, SLC45A3, FSCN1, UBTD1, CPSF1, FAAP100, PNPLA6, ZNF282, PWWP2B, GNAI2, PLCG1, EPHB2, TECPR1, ADAM15, MAPK12, BCAR1, MAP3K11, TRAF7, INTS5, TOP3B, DNM2, CDH24,
DGKZ, EFNA4, LYL1, VILL, PGAP6, REPIN1, PLEKHG4, SGSM3, ZNF768, ZNF205, BORCS6, RABEP2, TRIM65, WDR24, RASIP1, TOR4A, STK25, GORASP1, PPM1F, ZNF710, BBC3, ZNF775, ZNF524, PLXND1, NISCH,
ZNF74, TYK2, NECTIN2, FAM171A1, CRIP2, INPPL1, FHOD1, EGLN2, ARAP3, DAPK3, ARVCF, MED24, PIAS4, TDRD10, B3GNT8, TSPAN15, DBN1, PPP1R37, FAM43A, SPINDOC, HSF1, PRKAR1B, FRAT1, SH2D3C, MTA1,
DEAF1, CAVIN1, MICALL1, RNF31, ZNF513, TRIM47, CDH5, RNF40, ZBTB17, RGL2, TSC2, SMARCA4, HDAC7, TBC1D22A, TBKBP1, DOCK6, ICAM2, ABI3, GRAP, OPRL1, PPP4C, COL18A1, UNC45A, ZBTB45, CACNB3,
LEMD2, JUP, BAHD1, ZNF358, SSBP4, IRF2BP1, ZFYVE19, ABHD17A, SCRIB, FAM171A2, CARM1, TCF3, CCNJL, GNA11, PACS2, EDC4, NPLOC4, SH3GL1, ZBTB42, FBXO10, FBLIM1, RGS19, EEF2, ZNF512B, SEMA6B,
THEM6, MAP3K3, SH3TC1, MEN1, SCARF1, PLXNB3, BTBD2, EXOC7, SLC12A9, TRPV4, XRCC1, E2F4, RALGDS, CCDC85B, GBGT1, HOXA6, PLCB3, RAB11FIP3, PPP1R26, CTB-50L17.10, S100A16, NINL, TMEM25, HOXB4, SEMA3F,
CDC37, SIN3B, GIT1, ZDHHC8, CHMP6, MAP1S, RP11-864I4.1, XKR8, MUS81, TAMALIN, CCM2L, ZFTA, TSPAN9, CYTH2, LIMD2, DAB2IP, CORO1B, ZNF76, SHROOM2, MVB12A, GPR162, ETNK2, SLC35E4, ZC3H7B, MBOAT7,
PXN, APBB1, TMEM250, ZDHHC1, TOMM40L, EPHB4, HOXB6, PRR29, DNAAF5, MINK1, MPST, MAP4K2, ESS2, DYRK1B, TEPSIN, RHOC, GGA3, CCDC188, DDAH2, PPOX, KANK3, EML3, GRAMD1A, GALE, ANAPC2,
HYAL2, HS1BP3, TMEM94, ZNF428, MOV10, AKAP8L, ZNF653, AP2A2, TRMT2A, TXNRD2, WDR6, BCR, RHPN1, NBEAL2, HPCAL1, ARMC5, ERF, PRRG2, CARD10, TBC1D9B, AGAP3, LLGL1, GALK1, HDAC10, APLN,
CCDC61, SMARCD2, LTB4R2, TBC1D10B, MXD4, XXYLT1, CDK9, TBC1D13, FZR1, TBC1D16, DNAJC5, CERS1, TRIM46, NADK, ECE1, TMEM102, RAB43, ZNF79, TGFB1, PCNX3, KIAA2013, PKN1, ZSCAN2, INTS1, FLII,
ESAM, SLC4A11, ZNF646, BRF1, HIP1R, INPP5E, SENP3, CACFD1, IP6K1, PLD2, SLC33A2, ZNF581, NUDT14, TIE1, ZNF71, PPP1R35, NEURL4, CASKIN2, FNDC11, TSC22D4, HTRA2, MATCAP1, TRMT1, KIF1C, MYLK2,
PEX10, DLG4, SGSM2, UPF1, FOXK2, GTF2H4, PHETA2, PTOV1, HGS, MDFI, MYL6B, FBXW9, CAPN10, YJU2B, INKA1, BAG6, SPTBN5, CTA-963H5.5, C17orf67, PLPP4, OGFOD2, ELMO3, LZTR1, WSCD1, GIPC1

Transcription factor: FBXL19 (F-box and leucine rich repeat protein 19)
